regulation of motor neuron axon guidance (GO:1905812)
Danio rerio, FishEnrichr library GO Biological Process GeneRIF Predicted zscore

Set type: genes predicted for the term from their co-expression with genes already linked to it

Genes (65):
sparc pdgfrb plod1a creb3l2 macf1a frem1b col12a1a tgfb3 fzd2 net1 col4a5 dusp6 gna12a klf6a prp sptan1 tjp1a vclb col18a1a cdh5 cavin1b adgra2 itgb1a fras1 gli1
fbn3 lamb1a igf2b meis1b tcf7l2 quob igf2bp1 heg1 ltbp3 pard6gb myh10 kremen1 mdka jag1b kdr wnt4 sox9a frem3 col4a6 jag2b hmcn2 notch1b crabp2a notch3 col12a1b
mmp14a foxc1b hspg2 cav1 yap1 canx top2b cdon col11a2 col1a1b slit3 tgfb1a il6st tbx2b fgfr2
